# foot sole

Organism: Homo sapiens
Source: TISSUES (Jensen lab), knowledge channel; confidence from 1 to 5
Aspect: BrendaTissueOBO

The underside of the foot.

Genes annotated directly (1):
- KRT9 (keratin 9): confidence 4, UniProtKB-RC

Identifier: BTO:0005078
Parent terms: part of foot
